Organism: Caenorhabditis elegans
Source: Gene Ontology annotations
Aspect: biological process
Evidence codes: IBA biological aspect of ancestor; IDA direct assay; IEA electronic annotation; IMP mutant phenotype

Genes annotated directly (10):
- aipl-1 (Anaphase-promoting complex subunit 4-like WD40 domain-containing protein): involved in, IBA
- ric-7 (CRAL-TRIO domain-containing protein;DUF1336 domain-containing protein;uncharacterized protein): involved in, IMP (happens during nematode larval development; occurs in RME; happens during synapse pruning) PMID:26074078
- gsnl-1 (Gelsolin-like protein 1): involved in, IMP (happens during nematode larval development; occurs in RME; happens during synapse pruning) PMID:26074078
- egl-1 (Programmed cell death activator egl-1): involved in, IMP (happens during nematode larval development; occurs in RME; happens during synapse pruning) PMID:26074078
- F53E2.2 (Actin-depolymerizing factor 1): involved in, IDA PMID:10225951; IDA PMID:10379837; IDA PMID:11901171; IMP PMID:8107682; 2 more
- ced-4 (Cell death protein 4): involved in, IMP (happens during nematode larval development; occurs in RME; happens during synapse pruning) PMID:26074078
- ced-9 (Apoptosis regulator ced-9): involved in, IMP (happens during nematode larval development; occurs in RME; happens during synapse pruning) PMID:26074078
- unc-78 (Actin-interacting protein 1): involved in, IBA
- twf-2 (Twinfilin): involved in, IBA
- ced-3 (Cell death protein 3 subunit p17): involved in, IMP (happens during nematode larval development; occurs in RME; happens during synapse pruning) PMID:26074078

GO term: actin filament depolymerization
Disassembly of actin filaments by the removal of actin monomers from a filament.
Identifier: GO:0030042
Synonyms: actin depolymerization
Parent terms: is a actin polymerization or depolymerization; is a protein depolymerization
